anaphase-promoting complex-dependent catabolic process
Dictyostelium discoideum, Gene Ontology annotations

The chemical reactions and pathways resulting in the breakdown of a protein or peptide by hydrolysis of its peptide bonds, initiated by the covalent attachment of ubiquitin, with ubiquitin-protein ligation catalyzed by the anaphase-promoting complex, and mediated by the proteasome.

Identifier: GO:0031145
Synonyms: anaphase-promoting complex-dependent proteasomal ubiquitin-dependent protein breakdown; anaphase-promoting complex-dependent proteasomal ubiquitin-dependent protein catabolic process; anaphase-promoting complex-dependent proteasomal ubiquitin-dependent protein catabolism; anaphase-promoting complex-dependent proteasomal ubiquitin-dependent protein degradation; APC-dependent proteasomal ubiquitin-dependent protein catabolic process; APC-dependent proteasomal ubiquitin-dependent protein catabolism
Parent terms: is a proteasome-mediated ubiquitin-dependent protein catabolic process
Aspect: biological process
Evidence codes: IBA biological aspect of ancestor; IC inferred by curator; IEA electronic annotation

Genes annotated directly (7):
- anapc1 (anaphase promoting complex subunit 1): acts upstream of or within, IC | involved in, IBA
- anapc10 (anaphase promoting complex subunit 10): involved in, IEA; IBA
- anapc11 (anaphase promoting complex subunit 11): involved in, IEA
- anapc2 (anaphase promoting complex subunit 2): acts upstream of or within, IC
- anapc4 (anaphase promoting complex subunit 4): involved in, IEA; IBA
- anapc5 (anaphase promoting complex subunit 5): acts upstream of or within, IC | involved in, IBA
- cdc26 (subunit of anaphase promoting complex): involved in, IEA

Genes annotated directly: involved in, IBA (6):
anapc8, anapc6, cdc20, cdh1, anapc3, ube2c
